Organism: Homo sapiens
Source: Harmonizome dataset GO Biological Process Annotations 2025
Set type: biological process
Association: gene-biological process associations from curated gene annotations
Measurement: association by literature curation

Genes (13):
DEFA1, PIK3CG, DEFA4, CLSTN1, GPR183, SLC12A2, CXCL12, CCR2, CXCL10, CCL3, CCL26, CXCL11, CXCL16

Gene list: T cell chemotaxis
The directed movement of a T cell in response to an external stimulus. A T cell is a type of lymphocyte whose defining characteristic is the expression of a T cell receptor complex. (Gene Ontology, GO_0010818)
Link: http://amigo.geneontology.org/amigo/term/GO:0010818
